cellular bud neck
Candida albicans SC5314, Gene Ontology annotations

The constriction between the mother cell and daughter cell (bud) in an organism that reproduces by budding.

Identifier: GO:0005935
Parent terms: is a site of polarized growth; part of cellular bud
Child terms with annotated genes: cellular bud neck contractile ring (7); cellular bud neck septin structure (5); cellular bud neck polarisome (2)
Aspect: cellular component
Evidence codes: IBA biological aspect of ancestor; IDA direct assay

Genes annotated directly (25):
- BNI1 (formin): located in, IDA PMID:15914538 | is active in, IBA
- BNI4 (Bni4p): located in, IDA PMID:16002645
- BNR1 (Bnr1p): located in, IDA PMID:15914538 | is active in, IBA
- BOI2 (Boi2p): located in, IDA PMID:40294162
- BUD2 (Bud2p): located in, IDA PMID:16002653
- CBK1 (serine/threonine protein kinase): located in, IDA PMID:21593210
- CDC10 (septin): located in, IDA PMID:12181342; IDA PMID:16858141
- CDC11 (septin): located in, IDA PMID:16858141
- CDC12 (septin): located in, IDA PMID:12181342
- CDC3 (septin): located in, IDA PMID:11427968; IDA PMID:12181342
- CDC42 (Rho family GTPase): located in, IDA PMID:12477786
- CDC5 (polo kinase): located in, IDA PMID:12802083
- CYK3 (Cyk3p): located in, IDA PMID:20383711
- GIN4 (protein kinase): located in, IDA PMID:14769857; IDA PMID:22366454
- GLC7 (type 1 serine/threonine-protein phosphatase catalytic subunit): located in, IDA PMID:22542681
- HSL1 (protein kinase): located in, IDA PMID:15659158
- INT1 (Int1p): located in, IDA PMID:16858141; IDA PMID:15116343
- KAR9 (Kar9p): located in, IDA PMID:15914538
- MOB2 (Mob2p): located in, IDA PMID:21593210
- MYO5 (myosin 5): located in, IDA PMID:12455956; IDA PMID:22408227
- RSR1 (Ras family GTPase): located in, IDA PMID:16002653
- SEC3 (GTP-Rho binding exocyst subunit): located in, IDA PMID:17504812
- SEP7 (septin): located in, IDA PMID:15277521
- SMT3 (SUMO family protein): located in, IDA PMID:15277521
- SPA2 (Spa2p): located in, IDA PMID:12940995; IDA PMID:18974864 | is active in, IBA

Genes annotated directly: is active in, IBA (4):
RAX2 CAALFM_C205040CA MEA1 CAALFM_C600940CA

Further genes annotated to more specific terms (4):
IQG1, RGA2, MLC1, MYO1
